# Cortically dense long tubular bones

Organism: Homo sapiens
Source: Human Phenotype Ontology gene annotations

Increased density of the compact bone of long bone.

Genes with this phenotype in their diseases (1):
- SOST (sclerostin): sclerosteosis 1 (OMIM:269500)

Identifier: HP:0006415
Parent terms: is a Thickened cortex of long bones
